# promoter

Organism: Homo sapiens
Source: Harmonizome dataset GeneRIF Biological Term Annotations
Set type: biological term
Association: gene-biological term associations from literature-supported statements describing functions of genes
Measurement: association by literature curation

Genes (2846):
AACS, ABCA1, ABCA2, ABCA3, ABCB1, ABCB11, ABCB4, ABCC1, ABCC2, ABCC3, ABCC6, ABCC8, ABCD2, ABCG1, ABCG2, ABCG5, ABCG8, ABL1, ABO, ACACA, ACACB, ACAN, ACAT1, ACE, ACE2,
ACHE, ACKR1, ACKR3, ACO2, ACP3, ACP5, ACTA1, ACTB, ACTG2, ADAM10, ADAM15, ADAM17, ADAM19, ADAM23, ADAM33, ADAM9, ADAMTS4, ADAMTS5, ADAMTS8, ADAR, ADARB1, ADCYAP1, ADD2, ADGRE5, ADH1B,
ADH4, ADHFE1, ADIPOQ, ADIPOR1, ADIPOR2, ADM, ADNP, ADORA2A, ADORA2B, ADRA1A, ADRA1D, ADRA2A, ADRA2B, ADRB2, AFP, AGER, AGGF1, AGO1, AGO2, AGR2, AGRP, AGT, AGTR1, AGTR2, AHR,
AHSG, AHSP, AICDA, AIP, AIRE, AJAP1, AKAP12, AKNA, AKR1B10, AKT1, ALAS1, ALAS2, ALB, ALCAM, ALDH1A1, ALDH2, ALDH3A1, ALDOC, ALK, ALKBH2, ALMS1, ALOX12, ALOX15, ALOX15B, ALOX5,
ALOX5AP, ALPI, ALPL, ALPP, ALX3, AMACR, AMBP, AMH, ANG, ANGPT2, ANGPTL2, ANK1, ANKRD1, ANKRD11, ANKRD30A, ANP32B, ANPEP, ANXA1, ANXA5, ANXA7, APAF1, APBA2, APC, APEX1, APH1A,
APOA1, APOA4, APOA5, APOB, APOC2, APOC3, APOD, APOE, APOH, APOM, APP, APTR, AQP1, AQP5, AR, AREG, ARFGEF1, ARHGAP26, ARHGAP29, ARHGEF26, ARID1A, ARID1B, ARID3A, ARL6IP5, ARMS2,
ARNT, ARRB2, AS3MT, ASAH1, ASCL1, ASPH, ASPN, ASS1, ATAD2, ATF1, ATF2, ATF3, ATF4, ATF6, ATG7, ATM, ATMIN, ATOH1, ATP1A3, ATP1B1, ATP2C1, ATP6V0B, ATP6V0D1, ATP6V1C1, ATP7B,
ATP8B1, ATR, ATXN1, ATXN1L, ATXN3, ATXN7, AURKA, AVP, AVPR1A, AXIN1, AXIN2, AXL, AZI2, B3GALT5, B3GALT5-AS1, B4GALNT2, B9D2, BACE1, BACE2, BACH2, BAD, BAG1, BAG3, BAK1, BAMBI,
BANP, BASP1, BAX, BAZ1B, BBC3, BCAR1, BCAR3, BCL10, BCL11A, BCL11B, BCL2, BCL2A1, BCL2L1, BCL2L10, BCL2L11, BCL6, BCL6B, BCL7A, BCLAF1, BCOR, BCYRN1, BDKRB1, BDKRB2, BDNF, BEST1,
BEX1, BEX2, BGLAP, BGN, BHLHE40, BHLHE41, BID, BIK, BIRC3, BIRC5, BIRC7, BLK, BMAL1, BMI1, BMP2, BMP4, BMP6, BMPR1A, BMPR2, BNIP3, BOK, BPI, BPIFA1, BPIFB1, BRAF,
BRCA1, BRCA2, BRD2, BRD4, BRD7, BRD8, BRDT, BRF1, BRINP1, BRMS1, BSG, BTG2, BUB1B, C1QTNF5, C2CD2, C3, C7, CA9, CABLES1, CACNA1C, CACNA1G, CACNA2D1, CACNA2D3, CADM1, CADM2,
CAGE1, CALCA, CALCRL, CALD1, CALM1, CALR, CAMK2A, CAMK2B, CAMP, CAPNS1, CARM1, CASP1, CASP14, CASP3, CASP8, CASP8AP2, CASP9, CASR, CAT, CATSPER1, CAV1, CAVIN3, CBFA2T3, CBR1, CBR3,
CBS, CBX7, CBX8, CC2D1A, CCDC142, CCKAR, CCKBR, CCL1, CCL11, CCL13, CCL17, CCL2, CCL20, CCL22, CCL26, CCL3, CCL4, CCL5, CCN1, CCN2, CCNA1, CCNA2, CCNB1, CCNB2, CCNC,
CCND1, CCND2, CCND3, CCNG2, CCNT1, CCR2, CCR3, CCR4, CCR5, CD14, CD151, CD164, CD1A, CD1D, CD2, CD200, CD209, CD24, CD244, CD274, CD28, CD2AP, CD34, CD36, CD38,
CD3G, CD4, CD40, CD40LG, CD44, CD5, CD53, CD55, CD68, CD7, CD70, CD79A, CD79B, CD80, CD83, CD86, CD8A, CD99, CDA, CDC25A, CDC25B, CDC25C, CDC42, CDC42BPG, CDC6,
CDCP1, CDH1, CDH13, CDH17, CDH2, CDH3, CDH4, CDH5, CDK1, CDK2, CDK5, CDK9, CDKN1A, CDKN1B, CDKN1C, CDKN2A, CDKN2B, CDKN2C, CDKN2D, CDKN3, CDO1, CDX1, CDX2, CEACAM1, CEBPA,
CEBPB, CEBPD, CEBPE, CEBPZ, CELA3B, CENPH, CEP41, CEP72, CES1, CES2, CETP, CFAP100, CFB, CFH, CFLAR, CFTR, CGA, CGB3, CGB5, CGGBP1, CGN, CHAT, CHD5, CHD6, CHD8,
CHEK1, CHEK2, CHFR, CHGA, CHGB, CHI3L1, CHIT1, CHKA, CHRFAM7A, CHRM1, CHRNA3, CHRNA4, CHRNA5, CHRNA7, CHRNA9, CHRNB2, CHRNB3, CHRNE, CHUK, CIDEA, CIDEC, CIITA, CILK1, CIMIP1, CIP2A,
CISH, CITED2, CITED4, CKAP2, CKAP4, CKB, CKS1B, CLCNKB, CLDN1, CLDN14, CLDN2, CLDN4, CLDN5, CLDN7, CLEC11A, CLOCK, CLU, CMA1, CMTM1, CMTM2, CMTM7, CNBP, CNGB3, CNMD, CNP,
CNR1, COL10A1, COL11A1, COL11A2, COL18A1-AS1, COL1A1, COL1A2, COL2A1, COL3A1, COL4A5, COL4A6, COL5A3, COL6A1, COL7A1, COMP, COMT, COPG2, COPS2, COX4I2, COX7A1, CP, CPA6, CPB2, CPNE1, CPSF3,
CPSF4, CPT2, CR1, CR2, CRABP1, CRABP2, CREB1, CREB3L2, CREB3L3, CREBBP, CREBZF, CREG1, CREM, CRH, CRHR1, CRHR2, CRLF2, CRMP1, CRP, CRTC2, CRY1, CRYAB, CRYBG1, CRYM, CSF1,
CSF1R, CSF2, CSF2RA, CSF3, CSK, CSMD1, CSPG4, CSRP3, CST6, CTAG1B, CTBP1, CTBP2, CTCF, CTCFL, CTDSP2, CTF1, CTH, CTLA4, CTNNAL1, CTNNB1, CTNNBIP1, CTNND1, CTSL, CTSV, CTSZ,
CUL7, CUX1, CX3CL1, CX3CR1, CXADR, CXCL10, CXCL11, CXCL12, CXCL13, CXCL14, CXCL2, CXCL8, CXCR4, CXXC1, CXXC5, CYB5R2, CYBA, CYBB, CYBRD1, CYFIP2, CYGB, CYP11A1, CYP11B2, CYP17A1, CYP19A1,
CYP1A1, CYP1A2, CYP1B1, CYP21A2, CYP24A1, CYP26A1, CYP27B1, CYP2A6, CYP2B6, CYP2C9, CYP2D6, CYP2E1, CYP2F1, CYP2J2, CYP2R1, CYP3A4, CYP46A1, CYP4F2, CYP51A1, CYP7A1, CYSLTR1, CYTL1, DAB2, DAB2IP, DACH1,
DACT1, DAP3, DAPK1, DAPK2, DAXX, DAZ1, DAZAP2, DAZL, DBF4, DBH, DCAF6, DCBLD2, DCC, DCK, DCN, DDAH2, DDB1, DDB2, DDC, DDIT3, DDIT4, DDIT4L, DDX17, DDX3X, DDX43,
DDX5, DDX53, DEFA1, DEFB1, DEFB103B, DEFB104A, DEFB4A, DEK, DELEC1, DENND2D, DES, DEUP1, DFFA, DHCR24, DHFR, DHRS2, DHX32, DHX9, DIABLO, DICER1, DIO2, DIO3, DIRAS3, DISC1, DKC1,
DKK1, DKK2, DKK3, DKK4, DLC1, DLEC1, DLEU2, DLX5, DMD, DNAAF4, DNAJA3, DNAJB4, DNASE1, DNASE2, DNM1L, DNMT1, DNMT3A, DNMT3B, DNMT3L, DNPH1, DNTTIP1, DOC2B, DOK1, DPH1, DPP3,
DPP4, DPYD, DPYSL2, DR1, DRD1, DRD2, DRD3, DRD4, DRD5, DROSHA, DSCAM, DST, DTX3L, DUOX1, DUOX2, DUOXA2, DUSP2, DUSP22, DUT, DUX4L1, DYNLL1, DYNLRB1, DYRK1B, E2F1, E2F2,
E2F3, E2F4, E2F5, E2F6, EAF2, EAPP, EBF1, ECE1, ECRG4, ECT2, EDA, EDF1, EDN1, EDNRB, EED, EEF1A1, EEF1G, EFEMP1, EFNA4, EGF, EGFL7, EGFR, EGLN1, EGLN2, EGR1,
EGR2, EGR3, EHF, EHMT2, EIF1AX, EIF2S1, EIF4E, EIF4G1, EIF5B, EIF6, ELAVL1, ELF1, ELF2, ELF3, ELF4, ELK1, ELL2, ELMO3, EMP3, EMSY, EMX2, ENDOG, ENG, ENO1, ENPP1,
ENTPD1, EP300, EP400, EPAS1, EPB41L3, EPCAM, EPCIP, EPHA2, EPHB2, EPHB4, EPHX1, EPHX2, EPO, EPOR, ERAS, ERBB2, ERBB3, ERBB4, ERCC1, ERCC2, ERCC4, ERCC5, ERCC6, EREG, ERF,
ERG, ERN1, ERVW-1, ESM1, ESR1, ESR2, ESRP1, ESRRA, ESRRG, ETS1, ETS2, ETV1, ETV4, EWSR1, EXO1, EXOSC10, EXT1, EXT2, EXTL3, EYA1, EZH2, EZR, F10, F11, F12,
F2, F2R, F3, F5, F7, F8, F9, FAAH, FABP2, FABP4, FABP6, FABP7, FADD, FADS2, FANCD2, FAS, FASLG, FASN, FBLN1, FBN1, FBXO32, FBXO9, FBXW7, FCAR, FCER1A,
FCER1G, FCER2, FCGR1A, FCGR2B, FCGR3A, FCGR3B, FCGRT, FCN1, FCN2, FCRL3, FDPS, FECH, FEN1, FER, FERMT2, FES, FEZF1, FEZF2, FFAR3, FGA, FGB, FGF1, FGF10, FGF19, FGF2,
FGF21, FGF7, FGF8, FGFR1, FGFR2, FGFR3, FGFR4, FGG, FGL2, FHIT, FHL1, FKBP4, FKBP5, FKBP6, FLI1, FLT1, FLT3, FLT3LG, FMO1, FMR1, FMR1NB, FN1, FOLH1, FOLR1, FOS,
FOSB, FOSL1, FOXA1, FOXA2, FOXA3, FOXC1, FOXD2, FOXD3, FOXE1, FOXF1, FOXK1, FOXL2, FOXM1, FOXO1, FOXO3, FOXO4, FOXO6, FOXP2, FOXP3, FPR2, FPR3, FRG1, FRMD3, FRZB, FSCN1,
FSHB, FSHR, FST, FTCD, FTH1, FTMT, FTO, FURIN, FUS, FUT2, FUT3, FUT4, FUT7, FXN, FYN, FZD1, FZD9, G6PC1, G6PD, GABPA, GABPB1, GABRA2, GABRA3, GABRB3, GAD1,
GAD2, GADD45A, GADD45B, GADD45G, GAL, GALK1, GAPDH, GAST, GATA1, GATA2, GATA3, GATA4, GATA5, GATA6, GBF1, GBGT1, GBP1, GCG, GCHFR, GCK, GCLC, GDAP1, GDF15, GDF5, GDF9,
GDNF, GFAP, GFI1, GFI1B, GFPT1, GGCT, GH1, GH2, GHR, GHRHR, GHRL, GHSR, GIP, GIPR, GJA1, GJA5, GJB1, GJB2, GJB6, GJC1, GJC2, GKN1, GKN2, GLCE, GLI1,
GLI2, GLIPR1, GLO1, GLS, GLS2, GLTP, GMFG, GMNN, GNAI2, GNAQ, GNAS, GNG7, GNRH1, GNRH2, GOLM1, GP1BA, GP6, GPAM, GPBAR1, GPBP1, GPC3, GPD2, GPER1, GPHA2, GPIHBP1,
GPR119, GPR161, GPX1, GPX2, GPX3, GPX7, GRAP2, GRHL1, GRHL2, GRHL3, GRIA3, GRIK1, GRIN1, GRIN2A, GRIN2B, GRK3, GRK4, GRM1, GRM2, GRM3, GRM5, GRN, GSDME, GSK3B, GSN,
GSTA1, GSTA2, GSTM1, GSTM2, GSTM3, GSTP1, GSTT2, GTF2A1L, GTF2B, GTF2E2, GTF2H4, GTF2I, GTF2IRD1, H1-4, H19, H2AX, H2AZ1, H2BC12L, H2BC21, H3-4, H3C7, H4C12, HACD3, HAMP, HAND1,
HAND2, HAND2-AS1, HARS1, HAS2, HAS2-AS1, HAVCR1, HAVCR2, HBB, HBD, HBE1, HBEGF, HBFQTL2, HBG1, HBG2, HBP1, HCFC1, HCRT, HCRTR2, HDAC1, HDAC10, HDAC2, HDAC3, HDAC4, HDAC5, HDAC9,
HDC, HDGF, HEMGN, HEPN1, HES1, HES3, HES6, HEXIM1, HEY1, HFE, HGF, HHEX, HIC1, HIF1A, HIF3A, HINFP, HIPK2, HJV, HLA-A, HLA-B, HLA-DOA, HLA-DOB, HLA-DPA1, HLA-DPB1, HLA-DQB1,
HLA-DRA, HLA-DRB1, HLA-G, HLCS, HLTF, HMBS, HMGA1, HMGA2, HMGB1, HMGB2, HMGCR, HMGN2, HMOX1, HNF1A, HNF1B, HNF4A, HNMT, HNRNPA1, HNRNPD, HNRNPK, HNRNPL, HNRNPR, HOPX, HOTAIR, HOXA1,
HOXA10, HOXA11, HOXA13, HOXA4, HOXA5, HOXA9, HOXA@, HOXB13, HOXB4, HOXB5, HOXB7, HOXC4, HOXD10, HOXD11, HOXD12, HOXD13, HOXD3, HOXD4, HPRT1, HPSE, HPSE2, HRAS, HRK, HSD11B1, HSD11B2,
HSD17B7, HSD3B1, HSD3B2, HSF1, HSF2, HSF4, HSH2D, HSP90AA1, HSP90AA2P, HSP90AB1, HSPA1A, HSPA1B, HSPA2, HSPA5, HSPA6, HSPA7, HSPA8, HSPB1, HSPB2, HSPB6, HSPD1, HTATIP2, HTR1A, HTR1B, HTR2A,
HTR2C, HTR3B, HTR4, HTR7, HTRA1, HTT, HYAL1, IAPP, IBSP, IBTK, ICA1, ICAM1, ICAM3, ICOS, ID1, ID4, IDE, IDH1, IDH2, IDO1, IER3, IFI16, IFIH1, IFIT3, IFITM3,
IFN1@, IFNA1, IFNA2, IFNAR1, IFNB1, IFNG, IFNGR1, IFNL1, IFNL3, IFT57, IGF1, IGF1R, IGF2, IGFBP1, IGFBP2, IGFBP3, IGFBP4, IGFBP5, IGFBP6, IGFBP7, IGFL1, IGHE, IGHMBP2, IHH, IKZF1,
IKZF3, IL10, IL10RA, IL11RA, IL12A, IL12B, IL12RB1, IL12RB2, IL13, IL15, IL16, IL17A, IL17RA, IL18, IL18BP, IL18R1, IL19, IL1A, IL1B, IL1R1, IL1RN, IL2, IL21, IL23A, IL23R,
IL24, IL2RA, IL2RB, IL3, IL32, IL33R, IL3RA, IL4, IL4I1, IL4R, IL5, IL6, IL6R, IL6ST, IL7R, IL9, IMPA2, IMPACT, INHA, INPPL1, INS, INSIG1, INSL3, INSM1, INSR,
INTS6P1, IQGAP2, IRAK1, IRAK2, IRF1, IRF2, IRF2BP1, IRF3, IRF4, IRF5, IRF6, IRF7, IRF8, IRF9, IRGM, IRS1, IRS2, IRX1, ISYNA1, ITGA10, ITGA11, ITGA2, ITGA2B, ITGA4, ITGA5,
ITGA6, ITGA8, ITGAD, ITGAL, ITGAM, ITGAV, ITGAX, ITGB1, ITGB2, ITGB3BP, ITGB4, ITGB6, ITIH5, ITPA, ITPR1, ITPR3, IVL, JAG1, JAK2, JAK3, JDP2, JUN, JUNB, JUND, JUP,
KAT2A, KAT2B, KAT5, KAT6A, KAT8, KCNA3, KCNE1, KCNH5, KCNIP3, KCNJ6, KCNMB1, KCNQ1OT1, KCTD10, KDM1A, KDM2A, KDM3A, KDM4A, KDM5A, KDM5B, KDM6A, KDR, KEAP1, KIF1A, KIF2C, KIF5B,
KIR2DL2, KIR2DL4, KIR2DL5A, KIR2DL5B, KIR3DL1, KIR3DL3, KIRREL2, KISS1, KIT, KITLG, KL, KLF1, KLF10, KLF11, KLF13, KLF14, KLF15, KLF2, KLF4, KLF5, KLF6, KLF8, KLF9, KLK1, KLK10,
KLK11, KLK3, KLK6, KLRD1, KLRK1, KMT2A, KMT2D, KNG1, KRAS, KRT14, KRT15, KRTAP11-1, KRTAP13-2, KRTAP13-4, KRTAP19-5, L1CAM, L1RE1, LAMA1, LAMA2, LAMA3, LAMC1, LAMP2, LAMTOR5, LAPTM4B, LARGE1,
LARP1B, LARP7, LASP1, LAT, LATS1, LATS2, LCAT, LCK, LCMT2, LCN2, LCP2, LCT, LDB1, LDHA, LDHB, LDHC, LDLR, LDOC1, LEF1, LEP, LEPQTL1, LEPR, LGALS3, LHB, LHCGR,
LHX3, LHX4, LIF, LILRB1, LILRB2, LIM2, LIN54, LINC00315, LINC00319, LINC00479, LIPC, LIPE, LIPG, LITAF, LLGL2, LMAN1, LMNA, LMO1, LMO2, LMO3, LMO4, LONP1, LOX, LOXL1, LPAR1,
LPL, LRP1, LRP5, LRRC3, LRRC3B, LRRC49, LRRTM3, LST1, LTA, LTB, LTB4R, LTB4R2, LTBP1, LTBP2, LTBP3, LTBP4, LTC4S, LTF, LUM, LY86, LY9, LY96, LZTS1, MACC1, MACROD1,
MAD1L1, MAF, MAFB, MAFF, MAGEA1, MAGEA11, MAGEA3, MAGEB16, MAGEB2, MAGEC2, MAL, MALAT1, MAMLD1, MAOA, MAOB, MAP2, MAP2K1, MAP2K2, MAP2K4, MAP2K5, MAP2K6, MAP3K1, MAP3K11, MAP3K12, MAP3K8,
MAP4K5, MAPK1, MAPK10, MAPK12, MAPK14, MAPK3, MAPK7, MAPK8, MAPK8IP1, MAPKAPK2, MAPKAPK5, MAPT, MAS1, MASP2, MATN1, MAVS, MAX, MAZ, MBD2, MBD3, MBL2, MC1R, MC2R, MC3R, MC4R,
MCC, MCL1, MCM7, MCPH1, MCRS1, MCTS1, MDK, MDM2, MECOM, MECP2, MED1, MED14, MED15, MEF2A, MEF2C, MEG3, MEIS1, MEN1, MEOX2, MEST, MET, MFSD2A, MGARP, MGLL, MGMT,
MGP, MIA, MICA, MICB, MID1, MIF, MIOX, MIR100, MIR101-1, MIR101-2, MIR106B, MIR10B, MIR122, MIR124-1, MIR125B1, MIR126, MIR128-1, MIR132, MIR137, MIR141, MIR142, MIR143, MIR145, MIR146A, MIR148A,
MIR155, MIR17HG, MIR181A1, MIR182, MIR183, MIR192, MIR195, MIR196A2, MIR199A1, MIR199A2, MIR200A, MIR200B, MIR200C, MIR203A, MIR20A, MIR21, MIR22, MIR222, MIR223, MIR26A1, MIR296, MIR31, MIR335, MIR34A, MIR34B,
MIR34C, MIR373, MIR375, MIR421, MIR424, MIR496, MIR497, MIR503, MIR504, MIR580, MIR650, MIR663A, MIR9-1, MIR9-2, MIR93, MIR96, MIRLET7A1, MIRLET7A2, MITF, MKI67, MLH1, MME, MMP1, MMP10, MMP11,
MMP12, MMP13, MMP14, MMP16, MMP2, MMP21, MMP26, MMP3, MMP7, MMP8, MMP9, MN1, MNT, MNX1, MOGS, MORC3, MORF4L2, MPL, MPO, MRAP, MRPS30, MS4A2, MSC, MSH2, MSH6,
MSLN, MSMB, MSRA, MST1R, MT-CYB, MT1G, MT2A, MTA1, MTA3, MTAP, MTDH, MTF1, MTHFR, MTNR1A, MTNR1B, MTOR, MTR, MTSS1, MTTP, MTUS1, MUC1, MUC17, MUC2, MUC4, MUC5AC,
MUC5B, MUC8, MUTYH, MVP, MX1, MX2, MYB, MYBL2, MYC, MYCN, MYF5, MYG1, MYH9, MYLK, MYO1C, MYO7A, MYOC, MYOCD, MYOD1, MZF1, NAA10, NAB1, NAB2, NAIP, NAMPT,
NANOG, NAP1L1, NAPRT, NAT1, NAT10, NAT2, NCAM1, NCF2, NCK1, NCOA1, NCOA2, NCOA3, NCOA6, NCOA7, NCOR2, NCR3, NDC80, NDRG1, NDRG2, NDRG3, NDRG4, NDUFV2, NEDD9, NEIL1, NEIL2,
NELFB, NELL1, NES, NEUROD1, NEWENTRY, NF1, NF2, NFAT5, NFATC1, NFATC2, NFATC3, NFE2, NFE2L2, NFIA, NFIC, NFIL3, NFIX, NFKB1, NFKB2, NFKBIA, NFKBIB, NFKBIL1, NFKBIZ, NFX1, NFYA,
NFYB, NFYC, NID2, NKRF, NKX2-1, NKX2-3, NKX2-5, NKX2-6, NKX3-1, NKX3-2, NKX6-1, NLRC4, NLRC5, NLRP1, NLRP10, NLRP12, NLRP3, NME1, NME2, NME5, NMI, NNAT, NOCT, NOD2, NOL4,
NOL7, NOLC1, NOS1, NOS2, NOS3, NOTCH1, NOTCH2, NOTCH3, NOX1, NOX4, NPAS4, NPAT, NPC1, NPC1L1, NPHS1, NPM1, NPM2, NPPA, NPPB, NPR1, NPR2, NPR3, NPSR1, NPTX1, NPTX2,
NPY, NPY2R, NQO1, NQO2, NR0B2, NR1D1, NR1H2, NR1H3, NR1H4, NR1I2, NR1I3, NR2C1, NR2C2, NR2E3, NR2F1, NR2F2, NR3C1, NR3C2, NR4A1, NR4A2, NR4A3, NR5A1, NR5A2, NRAS, NRF1,
NRG1, NRL, NRP1, NRXN1, NSD2, NTF3, NTRK2, NTS, NTSR1, NUCB2, NUCLEOLIN, NUDCD1, NUMA1, NUP214, NUP98, NUPR1, NXNL1, NXNL2, OAS1, OCLN, OGG1, OGT, OLR1, OPCML, OPRD1,
OPRL1, OPRM1, OPTN, ORM1, ORM2, ORMDL3, OSCAR, OSM, OSMR, OTUB2, OTX1, OTX2, OVGP1, OXT, OXTR, P2RX1, P2RY8, PA2G4, PACRG, PADI1, PADI3, PAEP, PAK1, PALB2, PAPSS1,
PARD6A, PARG, PARK7, PARP1, PARP14, PARP15, PARP9, PAWR, PAX2, PAX3, PAX4, PAX5, PAX6, PAX8, PAX9, PAXBP1, PAXIP1, PBX1, PC, PCA3, PCAT4, PCDH10, PCDH17, PCDH8, PCDHA1,
PCDHGA11, PCGF6, PCK1, PCMT1, PCNA, PCP4, PCSK2, PCSK9, PCYT2, PDCD1, PDCD4, PDCD5, PDCD6IP, PDE4C, PDE4D, PDE5A, PDE6B, PDGFB, PDGFC, PDGFRA, PDGFRB, PDK1, PDK4, PDP1, PDPN,
PDX1, PDXK, PDYN, PDZD2, PDZK1IP1, PEBP1, PECAM1, PEG3, PENK, PER1, PEX1, PF4, PFKFB3, PFKFB4, PFKP, PGF, PGK2, PGLYRP1, PGR, PHB1, PHB2, PHEX, PHF2, PHF6, PHF7,
PHF8, PHLDA1, PHLDA2, PHOX2A, PHOX2B, PI3, PIGM, PIGR, PIK3C3, PIK3CA, PIK3CB, PIK3CD, PIK3CG, PIM2, PIN1, PITX1, PITX2, PITX3, PKD1, PKD2, PKLR, PKNOX1, PKP1, PLA2G4A, PLA2G7,
PLAAT3, PLAG1, PLAGL1, PLAGL2, PLAT, PLAU, PLAUR, PLCD1, PLCD4, PLCE1, PLD2, PLEKHO1, PLK1, PLK5, PLN, PLPP5, PLSCR1, PLXNB1, PMAIP1, PMEL, PMEPA1, PML, PMS2, PNKD, PNMT,
PNPLA2, PNPLA3, PNRC1, PODXL, POLA1, POLB, POLD1, POLG, POLK, POLR1B, POLR2A, POLR2C, POLRMT, POMC, POMGNT1, PON1, PON3, POPDC1, POPDC3, POR, POSTN, POU1F1, POU2AF1, POU2F1, POU2F2,
POU2F3, POU4F2, POU5F1, POU6F1, PPARA, PPARD, PPARG, PPARGC1A, PPARGC1B, PPIA, PPM1D, PPP1R12C, PPP1R13B, PPP1R14A, PPP2CA, PPP2R1A, PPP2R2B, PPP2R2D, PPRC1, PRB2, PRDM1, PRDM2, PRDM5, PRDX1, PRDX5,
PRDX6, PREX1, PRF1, PRKAA1, PRKAB1, PRKACA, PRKACB, PRKAG2, PRKCA, PRKCB, PRKCD, PRKCE, PRKCZ, PRKD2, PRKD3, PRKDC, PRKG1, PRKN, PRKRA, PRL, PRLHR, PRLR, PRMT1, PRMT5, PRMT6,
PRNP, PROC, PROM1, PROS1, PROX1, PRSS3, PRSS50, PRSS8, PSCA, PSEN1, PSEN2, PSENEN, PSG5, PSIP1, PSMA6, PSMB8, PSMB9, PSMD10, PSTPIP1, PTBP2, PTCH1, PTEN, PTGDR, PTGDR2, PTGDS,
PTGER1, PTGER2, PTGER4, PTGES, PTGFR, PTGIR, PTGIS, PTGS1, PTGS2, PTH, PTH1R, PTHLH, PTK2, PTK2B, PTN, PTP4A3, PTPN1, PTPN13, PTPN22, PTPN6, PTPRCAP, PTPRG, PTPRO, PTPRR, PTPRZ1,
PTTG1, PTX3, PURA, PYCARD, QKI, RAB20, RAB25, RAB2A, RAB5A, RAC1, RAC3, RACK1, RAD51, RAD51C, RAF1, RAG1, RAG2, RALBP1, RAMP2, RAPGEF3, RAPSN, RARA, RARB, RARG, RARRES1,
RASAL1, RASGRP2, RASSF1, RASSF10, RASSF2, RASSF3, RASSF5, RAVER1, RB1, RB1CC1, RBBP8, RBL1, RBL2, RBM12, RBP1, RBP2, RBP4, RBPJ, RCAN1, RCOR1, RCVRN, RECK, REG4, REL, RELA,
RELB, RELN, REN, REST, RET, RETN, RETREG1, RFX1, RFX2, RFX3, RGCC, RGMA, RGS16, RGS19, RGS2, RGS4, RHBDD3, RHD, RHOA, RHOB, RHOBTB2, RHOG, RIGI, RIT2, RLBP1,
RLIM, RLN2, RMDN3, RMRP, RMST, RNASE2, RNASE4, RNF114, RNF180, RNF19A, RNF2, ROBO1, ROBO4, ROR1, RORA, RORC, RP2, RPA1, RPGR, RPS14, RPS19BP1, RPS6KA5, RPS6KA6, RPSA, RRAS,
RREB1, RRM1, RRM2, RTN4, RUBCNL, RUNDC3B, RUNX1, RUNX1T1, RUNX2, RUNX3, RWDD2B, RXFP1, RXRA, RXRG, S100A12, S100A2, S100A4, S100A6, S100A8, S100A9, S1PR3, SAA1, SAA2, SALL1, SALL2,
SALL4, SAMHD1, SAP130, SAP30BP, SART3, SASH1, SAT1, SATB1, SATB2, SCARA3, SCARB1, SCARNA2, SCD, SCGB3A1, SCGB3A2, SCGN, SCN1A, SCN5A, SCNN1A, SCNN1B, SCT, SCTR, SCX, SCYL1, SDC4,
SELE, SELENOP, SELENOS, SELL, SELP, SEMA3B, SEPTIN9, SERBP1, SERPINA1, SERPINA3, SERPINA5, SERPINA7, SERPINB3, SERPINB5, SERPINC1, SERPINE1, SERPINE2, SERPINF1, SERPING1, SERPINH1, SET, SETD7, SETDB1, SETX, SFN,
SFPQ, SFRP1, SFRP2, SFRP4, SFRP5, SFTPA1, SFTPA2, SFTPB, SFTPC, SGCA, SGK1, SGPL1, SGSM3, SH2D2A, SH3TC2, SHBG, SHC1, SHH, SIAH1, SIM2, SIN3A, SIPA1, SIRT1, SIRT2, SIRT6,
SIX1, SKI, SKIL, SKP2, SLAMF1, SLAMF6, SLC10A1, SLC10A2, SLC11A1, SLC12A4, SLC12A6, SLC15A1, SLC16A1, SLC16A4, SLC17A1, SLC18A2, SLC19A1, SLC19A2, SLC19A3, SLC1A2, SLC1A3, SLC1A5, SLC22A1, SLC22A2, SLC22A3,
SLC22A4, SLC22A5, SLC22A6, SLC22A8, SLC22A9, SLC23A1, SLC23A2, SLC25A1, SLC25A19, SLC25A20, SLC25A3, SLC26A3, SLC26A4, SLC27A5, SLC28A1, SLC29A1, SLC2A2, SLC2A3, SLC2A4, SLC2A4RG, SLC30A10, SLC34A1, SLC34A2, SLC37A4, SLC38A2,
SLC39A1, SLC39A4, SLC40A1, SLC44A1, SLC46A1, SLC47A1, SLC47A2, SLC4A1, SLC4A5, SLC52A1, SLC52A3, SLC5A5, SLC5A6, SLC5A8, SLC67A1, SLC6A1, SLC6A10P, SLC6A2, SLC6A3, SLC6A4, SLC6A5, SLC6A6, SLC6A8, SLC7A1, SLC7A5,
SLC7A7, SLC8A3, SLC9A2, SLC9A3, SLC9A8, SLCO1A2, SLCO1B1, SLCO1B3, SLIT2, SMAD1, SMAD2, SMAD3, SMAD4, SMAD7, SMARCA1, SMARCA2, SMARCA4, SMARCB1, SMARCD1, SMARCD3, SMTNL1, SMURF2, SMYD3, SNAI1, SNAI2,
SNAP25, SNAPC3, SNCA, SNRPN, SOAT1, SOAT2, SOCS1, SOCS3, SOCS6, SOD1, SOD2, SOD3, SORL1, SOS1, SOX1, SOX17, SOX18, SOX2, SOX3, SOX4, SOX5, SOX6, SOX9, SP1, SP100,
SP2, SP3, SP4, SP7, SPA17, SPAM1, SPARC, SPART, SPAST, SPATA12, SPATA2, SPDEF, SPG21, SPI1, SPIB, SPINK1, SPINT2, SPN, SPP1, SPR, SPRY1, SPRY2, SPRY4, SPTA1, SQSTM1,
SRC, SRCAP, SREBF1, SREBF2, SRF, SRI, SRPK1, SRSF1, SRY, SS18, SSBP2, SSRP1, SST, SSTR2, SSTR4, SSTR5, ST2, ST3GAL3, ST3GAL4, ST3GAL5, ST6GAL1, ST8SIA1, STAR, STARD4, STARD7,
STAT1, STAT2, STAT3, STAT4, STAT5A, STAT5B, STAT6, STIL, STIM1, STK11, STK3, STK4, STRAP, SULF1, SULF2, SULT1A1, SULT1E1, SULT2A1, SUMO1, SUPV3L1, SUV39H1, SYK, SYNM, SYT8, SYVN1,
TAC1, TAC3, TAF1, TAF10, TAF12, TAF1B, TAF1C, TAF4, TAF4B, TAF5, TAF6L, TAF7, TAF9, TAGLN, TAL1, TAP1, TARDBP, TARID, TAS1R3, TBK1, TBL1Y, TBP, TBPL1, TBX1, TBX18,
TBX19, TBX2, TBX20, TBX21, TBX22, TBX3, TBX5, TBXA2R, TBXAS1, TCF15, TCF20, TCF21, TCF3, TCF4, TCF7, TCF7L2, TCIRG1, TCN2, TCOF1, TDG, TDO2, TEK, TENM1, TERC, TERT,
TET2, TFAM, TFAP2A, TFAP2B, TFAP2C, TFAP2E, TFAP4, TFB2M, TFCP2, TFCP2L1, TFE3, TFF1, TFF2, TFF3, TFPI, TFPI2, TGFA, TGFB1, TGFB2, TGFB3, TGFBI, TGFBR1, TGFBR2, TH, THAP1,
THAP10, THBD, THBS1, THBS4, THPO, THRA, THRAP3, THRB, THRSP, TIGAR, TIMD4, TIMELESS, TIMP2, TIMP3, TIMP4, TJP1, TLR2, TLR3, TLR4, TLR5, TLR9, TLX1, TLX2, TM7SF2, TMEFF2,
TMEM8B, TMIE, TMPRSS6, TMSB10, TMSB4X, TNC, TNF, TNFAIP1, TNFAIP3, TNFAIP8, TNFRSF10A, TNFRSF10C, TNFRSF10D, TNFRSF11B, TNFRSF12A, TNFRSF13C, TNFRSF1A, TNFRSF1B, TNFRSF6B, TNFRSF8, TNFRSF9, TNFSF10, TNFSF11, TNFSF13B, TNFSF14,
TNIP1, TNS3, TNXB, TOMM40, TOMM70, TOP1, TOP2A, TOPBP1, TOR1A, TOX, TOX2, TOX3, TOX4, TP53, TP53BP1, TP53BP2, TP53I3, TP63, TP73, TPH1, TPH2, TPI1, TPM1, TPMT, TPP2,
TPR, TPT1, TRAF1, TRAF4, TRAF6, TRIB3, TRIM13, TRIM22, TRIM28, TRIM29, TRIM33, TRIM63, TRPC3, TRPC6, TRPV6, TSC1, TSC2, TSHB, TSHR, TSHZ2, TSHZ3, TSLP, TSPEAR, TSPO, TSPY1,
TSPYL2, TSPYL5, TTC31, TTPA, TTR, TWIST1, TXN, TXN2, TXNIP, TXNL4A, TXNRD1, TYMS, U2AF1L4, UBASH3A, UBC, UBE2B, UBE2I, UBE3A, UBP1, UBTF, UCHL1, UCN, UCP1, UCP2, UCP3,
UGCG, UGDH, UGT1A, UGT1A1, UGT1A10, UGT1A4, UGT1A9, UGT2B7, UHMK1, UHRF1, ULK2, UMOD, UNC5D, UPF1, UPF3B, UPK1B, UPK2, UPP1, USF1, USF2, USP2, USP8, UTF1, UTP3, UTRN,
UTS2R, VAMP7, VAV1, VCAM1, VCAN, VCP, VDR, VEGFA, VEGFC, VEGFD, VHL, VIL1, VIM, VKORC1, VLDLR, VPREB1, VRK1, VSNL1, VSX2, VTCN1, VTN, VTRNA2-1, VWCE, VWF, WASF3,
WDR5, WFDC5, WFS1, WIF1, WNK2, WNK4, WNT1, WNT2, WNT4, WNT5A, WNT7A, WNT9A, WRN, WT1, WWOX, WWTR1, XAF1, XAGE1B, XBP1, XCL2, XDH, XIAP, XIST, XPA, XPC,
XPO5, XRCC1, XRCC4, XRCC5, XRCC6, XRN2, XYLT2, YBX1, YBX2, YBX3, YTHDC2, YWHAB, YWHAQ, YY1, YY2, ZAR1L, ZBP1, ZBTB16, ZBTB17, ZBTB33, ZBTB48, ZBTB7A, ZBTB7B, ZEB1, ZEB2,
ZFAND2A, ZFHX3, ZFP36, ZFP42, ZHX1, ZIC1, ZMYND10, ZNF143, ZNF148, ZNF202, ZNF24, ZNF268, ZNF274, ZNF300, ZNF331, ZNF350, ZNF426, ZNF516, ZNF639, ZPBP2, ZSCAN18
